# E2f1 (E2F transcription factor 1)

Organism: Mus musculus
Source: TFLink, small-scale evidence

Targets (124):
- Ccna2 (cyclin A2): chromatin immunoprecipitation assay, inferred by curator [GTRD, TRRUST]; PMID 18037966, 29087512, 27924024
- Kif21b (kinesin family member 21B): inferred by curator [TRED]; PMID 17202159
- Slc25a48 (solute carrier family 25, member 48): inferred by curator [TRED]; PMID 17202159
- Nkx1-2 (NK1 homeobox 2): inferred by curator [TRED]; PMID 17202159
- S100a9 (S100 calcium binding protein A9 (calgranulin B)): inferred by curator [TRED]; PMID 17202159
- Sst (somatostatin): inferred by curator [TRED]; PMID 17202159
- Hoxa4 (homeobox A4): inferred by curator [TRED]; PMID 17202159
- Cdkn1a (cyclin dependent kinase inhibitor 1A): chromatin immunoprecipitation assay, inferred by curator [GTRD, TRRUST]; PMID 9191053, 29087512, 27924024
- Polr2a (polymerase (RNA) II (DNA directed) polypeptide A): chromatin immunoprecipitation assay, inferred by curator [GTRD, TRED]; PMID 27924024, 17202159
- Ranbp1 (RAN binding protein 1): chromatin immunoprecipitation assay, inferred by curator [GTRD, TRED]; PMID 27924024, 17202159
- Ccng2 (cyclin G2): chromatin immunoprecipitation assay, inferred by curator [GTRD, TRED]; PMID 27924024, 17202159
- Apaf1 (apoptotic peptidase activating factor 1): chromatin immunoprecipitation assay, inferred by curator [GTRD, TRRUST]; PMID 11389439, 18524851, 27924024, 18951482, 29087512
- Ctsf (cathepsin F): inferred by curator [TRED]; PMID 17202159
- Cdc45 (cell division cycle 45): inferred by curator [TRED]; PMID 17202159
- Nos2 (nitric oxide synthase 2, inducible): inferred by curator [TRRUST]; PMID 29087512, 19250292
- Trp53 (transformation related protein 53): chromatin immunoprecipitation assay, inferred by curator [GTRD, TRRUST]; PMID 8557038, 29087512, 27924024, 11314026
- Ckb (creatine kinase, brain): chromatin immunoprecipitation assay, inferred by curator [GTRD, TRED]; PMID 27924024, 17202159
- Dhfr (dihydrofolate reductase): inferred by curator [TRED, TRRUST]; PMID 17202159, 29087512, 8441401
- Brca1 (breast cancer 1, early onset): chromatin immunoprecipitation assay, inferred by curator [GTRD, TRED]; PMID 27924024, 17202159
- Pdgfra (platelet derived growth factor receptor, alpha polypeptide): inferred by curator [TRRUST]; PMID 29087512, 18323664
- Atp6v1e2 (ATPase, H+ transporting, lysosomal V1 subunit E2): inferred by curator [TRRUST]; PMID 29087512, 23229955
- Nfkb1 (nuclear factor of kappa light polypeptide gene enhancer in B cells 1, p105): chromatin immunoprecipitation assay, inferred by curator [GTRD, TRRUST]; PMID 29087512, 27924024, 19250292
- Nfe2l2 (nuclear factor, erythroid derived 2, like 2): chromatin immunoprecipitation assay, inferred by curator [GTRD, TRRUST]; PMID 29087512, 27924024, 11160729
- H2ax (H2A.X variant histone): chromatin immunoprecipitation assay, inferred by curator [GTRD, TRED]; PMID 27924024, 17202159
- Lsm2 (LSM2 homolog, U6 small nuclear RNA and mRNA degradation associated): chromatin immunoprecipitation assay, inferred by curator [GTRD, TRED]; PMID 27924024, 17202159
- Nsdhl (NAD(P) dependent steroid dehydrogenase-like): chromatin immunoprecipitation assay, inferred by curator [GTRD, TRED]; PMID 27924024, 17202159
- Pola1 (polymerase (DNA directed), alpha 1): chromatin immunoprecipitation assay, inferred by curator [GTRD, TRED, TRRUST]; PMID 17202159, 29087512, 9649317, 27924024
- Rel (Rel proto-oncogene, NFKB subunit): chromatin immunoprecipitation assay, inferred by curator [GTRD, TRED]; PMID 27924024, 17202159
- Dlx2 (distal-less homeobox 2): inferred by curator [TRRUST]; PMID 29087512, 22699903
- Ccne1 (cyclin E1): chromatin immunoprecipitation assay, inferred by curator [GTRD, TRED]; PMID 27924024, 17202159
- Rb1 (RB transcriptional corepressor 1): chromatin immunoprecipitation assay, inferred by curator [GTRD, TRRUST]; PMID 29087512, 27924024, 16738312
- Igf2 (insulin-like growth factor 2): chromatin immunoprecipitation assay, inferred by curator [GTRD, TRED]; PMID 27924024, 17202159
- Vegfa (vascular endothelial growth factor A): chromatin immunoprecipitation assay, inferred by curator [GTRD, TRRUST]; PMID 16835303, 29087512, 27924024
- Vmn1r42 (vomeronasal 1 receptor 42): inferred by curator [TRED]; PMID 17202159
- Pola2 (polymerase (DNA directed), alpha 2): chromatin immunoprecipitation assay, inferred by curator [GTRD, TRED]; PMID 27924024, 17202159
- Pcna (proliferating cell nuclear antigen): chromatin immunoprecipitation assay, inferred by curator [GTRD, TRED, TRRUST]; PMID 17202159, 29087512, 9649317, 27924024
- Myh10 (myosin, heavy polypeptide 10, non-muscle): chromatin immunoprecipitation assay, inferred by curator [GTRD, TRRUST]; PMID 27924024, 29087512, 8931991
- Or1ad6 (olfactory receptor family 1 subfamily AD member 6): inferred by curator [TRED]; PMID 17202159
- Mc2r (melanocortin 2 receptor): inferred by curator [TRED]; PMID 17202159
- Crim1 (cysteine rich transmembrane BMP regulator 1): chromatin immunoprecipitation assay, inferred by curator [GTRD, TRED]; PMID 27924024, 17202159
- Or6c65 (olfactory receptor family 6 subfamily C member 65): inferred by curator [TRED]; PMID 17202159
- Mbd1 (methyl-CpG binding domain protein 1): inferred by curator [TRED]; PMID 17202159
- Nrp1 (neuropilin 1): chromatin immunoprecipitation assay, inferred by curator [GTRD, TRRUST]; PMID 29087512, 17178835, 27924024
- Nanos2 (nanos C2HC-type zinc finger 2): inferred by curator [TRRUST]; PMID 29087512, 19250292
- Atp2a2 (ATPase, Ca++ transporting, cardiac muscle, slow twitch 2): chromatin immunoprecipitation assay, inferred by curator [GTRD, TRED]; PMID 27924024, 17202159
- Trp73 (transformation related protein 73): inferred by curator [TRRUST]; PMID 11034215, 29087512
- Fzd1 (frizzled class receptor 1): inferred by curator [TRED]; PMID 17202159
- Gbx2 (gastrulation brain homeobox 2): chromatin immunoprecipitation assay, inferred by curator [GTRD, TRED]; PMID 27924024, 17202159
- Or8i2 (olfactory receptor family 8 subfamily I member 2): inferred by curator [TRED]; PMID 17202159
- Tlr3 (toll-like receptor 3): inferred by curator [TRRUST]; PMID 29087512, 22310660
- Adh7 (alcohol dehydrogenase 7 (class IV), mu or sigma polypeptide): inferred by curator [TRED]; PMID 17202159
- Fbxl21 (F-box and leucine-rich repeat protein 21): inferred by curator [TRED]; PMID 17202159
- Psmb9 (proteasome (prosome, macropain) subunit, beta type 9 (large multifunctional peptidase 2)): inferred by curator [TRED]; PMID 17202159
- Arl14 (ADP-ribosylation factor-like 14): inferred by curator [TRED]; PMID 17202159
- Vmn1r40 (vomeronasal 1 receptor 40): inferred by curator [TRED]; PMID 17202159
- Hmga1 (high mobility group AT-hook 1): chromatin immunoprecipitation assay, inferred by curator [GTRD, TRRUST]; PMID 29087512, 27924024, 22389255
- Rps7 (ribosomal protein S7): chromatin immunoprecipitation assay, inferred by curator [GTRD, TRED]; PMID 27924024, 17202159
- Timp3 (tissue inhibitor of metalloproteinase 3): inferred by curator [TRED]; PMID 17202159
- Nppc (natriuretic peptide type C): inferred by curator [TRED]; PMID 17202159
- Zfp169 (zinc finger protein 169): chromatin immunoprecipitation assay, inferred by curator [GTRD, TRED]; inferred by curator [TRED]; PMID 27924024, 17202159
- Cd8b1 (CD8 subunit beta 1): inferred by curator [TRED]; PMID 17202159
- Nox4 (NADPH oxidase 4): inferred by curator [TRRUST]; PMID 18554521, 29087512
- Cldn9 (claudin 9): inferred by curator [TRED]; PMID 17202159
- Mcm8 (minichromosome maintenance 8 homologous recombination repair factor): chromatin immunoprecipitation assay, inferred by curator [GTRD, TRRUST]; PMID 16325355, 29087512, 27924024
- Bsg (basigin): chromatin immunoprecipitation assay, inferred by curator [GTRD, TRED]; PMID 27924024, 17202159
- Myb (Myb proto-oncogene, transcription factor): chromatin immunoprecipitation assay, inferred by curator [GTRD, TRED]; PMID 27924024, 17202159
- Socs3 (suppressor of cytokine signaling 3): chromatin immunoprecipitation assay, inferred by curator [GTRD, TRED]; PMID 27924024, 17202159
- Lrrc25 (leucine rich repeat containing 25): inferred by curator [TRED]; PMID 17202159
- Pdk4 (pyruvate dehydrogenase kinase, isoenzyme 4): chromatin immunoprecipitation assay, inferred by curator [GTRD, TRRUST]; PMID 21625432, 29087512, 27924024
- Rpl30 (ribosomal protein L30): chromatin immunoprecipitation assay, inferred by curator [GTRD, TRED]; PMID 27924024, 17202159
- Slc39a1 (solute carrier family 39 (zinc transporter), member 1): chromatin immunoprecipitation assay, inferred by curator [GTRD, TRED]; PMID 27924024, 17202159
- Fbn2 (fibrillin 2): chromatin immunoprecipitation assay, inferred by curator [GTRD, TRRUST]; PMID 29087512, 27924024, 19142862
- Chmp7 (charged multivesicular body protein 7): chromatin immunoprecipitation assay, inferred by curator [GTRD, TRED]; PMID 27924024, 17202159
- Dync1li2 (dynein, cytoplasmic 1 light intermediate chain 2): inferred by curator [TRED]; PMID 17202159
- Sf3a2 (splicing factor 3a, subunit 2): chromatin immunoprecipitation assay, inferred by curator [GTRD, TRED]; inferred by curator [TRED]; PMID 27924024, 17202159; chromatin immunoprecipitation assay, inferred by curator [GTRD, TRED]; PMID 27924024, 17202159
- Bid (BH3 interacting domain death agonist): chromatin immunoprecipitation assay, inferred by curator [GTRD, TRRUST]; PMID 27924024, 29087512, 15240700
- Bcl2 (B cell leukemia/lymphoma 2): chromatin immunoprecipitation assay, inferred by curator [GTRD, TRRUST]; PMID 11704823, 29087512, 27924024
- Rab11a (RAB11A, member RAS oncogene family): chromatin immunoprecipitation assay, inferred by curator [GTRD, TRED]; PMID 27924024, 17202159
- Apex1 (apurinic/apyrimidinic endonuclease 1): chromatin immunoprecipitation assay, inferred by curator [GTRD, TRED]; PMID 27924024, 17202159
- Mybl2 (Myb proto-oncogene like 2): chromatin immunoprecipitation assay, inferred by curator [GTRD, TRED]; PMID 27924024, 17202159
- Bin1 (bridging integrator 1): inferred by curator [TRRUST]; PMID 29087512, 18348166
- Bfsp1 (beaded filament structural protein 1, in lens-CP94): chromatin immunoprecipitation assay, inferred by curator [GTRD, TRED]; PMID 27924024, 17202159
- Hoxa13 (homeobox A13): inferred by curator [TRED]; PMID 17202159
- Vmn1r53 (vomeronasal 1 receptor 53): inferred by curator [TRED]; PMID 17202159
- Myl2 (myosin, light polypeptide 2, regulatory, cardiac, slow): inferred by curator [TRED]; PMID 17202159
- Tkt (transketolase): chromatin immunoprecipitation assay, inferred by curator [GTRD, TRED]; PMID 27924024, 17202159
- Mycn (Mycn proto-oncogene, bHLH transcription factor): chromatin immunoprecipitation assay, inferred by curator [GTRD, TRED, TRRUST]; PMID 16582100, 27924024, 16931907, 17202159, 29087512
- Cdkn2c (cyclin dependent kinase inhibitor 2C): chromatin immunoprecipitation assay, inferred by curator [GTRD, TRRUST]; PMID 22504641, 29087512, 27924024
- Gas1 (growth arrest specific 1): chromatin immunoprecipitation assay, inferred by curator [GTRD, TRED]; PMID 27924024, 17202159
- Mertk (MER proto-oncogene tyrosine kinase): inferred by curator [TRRUST]; PMID 29087512, 12153576
- Egr1 (early growth response 1): chromatin immunoprecipitation assay, inferred by curator [GTRD, TRRUST]; PMID 29087512, 27924024, 24619556
- Atm (ataxia telangiectasia mutated): chromatin immunoprecipitation assay, inferred by curator [GTRD, TRRUST]; PMID 12527885, 29087512, 27924024
- Cdkn2a (cyclin dependent kinase inhibitor 2A): chromatin immunoprecipitation assay, inferred by curator [GTRD, TRED, TRRUST]; PMID 11062467, 16869767, 27924024, 17202159, 29087512
- Gins3 (GINS complex subunit 3): chromatin immunoprecipitation assay, inferred by curator [GTRD, TRRUST]; PMID 17127213, 29087512, 27924024
- Rcc1 (regulator of chromosome condensation 1): chromatin immunoprecipitation assay, inferred by curator [GTRD, TRED]; PMID 27924024, 17202159
- Cetn2 (centrin 2): chromatin immunoprecipitation assay, inferred by curator [GTRD, TRED]; PMID 27924024, 17202159
- Tgfbi (transforming growth factor, beta induced): inferred by curator [TRED]; PMID 17202159
- Mcl1 (myeloid cell leukemia sequence 1): chromatin immunoprecipitation assay, inferred by curator [GTRD, TRRUST]; PMID 11857079, 29087512, 27924024
- Tapbp (TAP binding protein): inferred by curator [TRED, TRRUST]; PMID 17202159, 29087512, 20663889
- Tk1 (thymidine kinase 1): chromatin immunoprecipitation assay, inferred by curator [GTRD, TRRUST]; PMID 8114719, 29087512, 27924024
- Hinfp (histone H4 transcription factor): chromatin immunoprecipitation assay, inferred by curator [GTRD, TRRUST]; PMID 17826007, 29087512, 27924024
- Rela (Rela proto-oncogene, NFKB subunit): chromatin immunoprecipitation assay, inferred by curator [GTRD, TRED]; PMID 27924024, 17202159
- H3c2; H3c3; H3c4; H3c6; H3c7; H3c13; H3c14; H3c15: chromatin immunoprecipitation assay, inferred by curator [GTRD, TRED]; PMID 27924024, 17202159
- Mbd2 (methyl-CpG binding domain protein 2): chromatin immunoprecipitation assay, inferred by curator [GTRD, TRED]; PMID 27924024, 17202159
- Ddb2 (damage specific DNA binding protein 2): chromatin immunoprecipitation assay, inferred by curator [GTRD, TRRUST]; PMID 29087512, 27924024, 17173070
- E2f1 (E2F transcription factor 1): chromatin immunoprecipitation assay, inferred by curator [GTRD, TRED]; PMID 27924024, 17202159
- Arl4a (ADP-ribosylation factor-like 4A): chromatin immunoprecipitation assay, inferred by curator [GTRD, TRED]; PMID 27924024, 17202159
- Siva1 (SIVA1, apoptosis-inducing factor): chromatin immunoprecipitation assay, inferred by curator [GTRD, TRRUST]; PMID 15105421, 29087512, 27924024
- Ccnd1 (cyclin D1): chromatin immunoprecipitation assay, inferred by curator [GTRD, TRRUST]; PMID 27924024, 29087512, 10611246, 9584162
- Vmn1r229 (vomeronasal 1 receptor 229): inferred by curator [TRED]; PMID 17202159
- Rabggtb (Rab geranylgeranyl transferase, b subunit): chromatin immunoprecipitation assay, inferred by curator [GTRD, TRED]; PMID 27924024, 17202159
- Clock (clock circadian regulator): chromatin immunoprecipitation assay, inferred by curator [GTRD, TRED]; PMID 27924024, 17202159
- Mxd3 (Max dimerization protein 3): chromatin immunoprecipitation assay, inferred by curator [GTRD, TRRUST]; PMID 12444919, 29087512, 27924024
- Npat (nuclear protein in the AT region): chromatin immunoprecipitation assay, inferred by curator [GTRD, TRRUST]; PMID 12665581, 29087512, 27924024
- Tsg101 (tumor susceptibility gene 101): chromatin immunoprecipitation assay, inferred by curator [GTRD, TRED]; PMID 27924024, 17202159
- Lactb2 (lactamase, beta 2): chromatin immunoprecipitation assay, inferred by curator [GTRD, TRED]; PMID 27924024, 17202159
- Tgfb2 (transforming growth factor, beta 2): inferred by curator [TRRUST]; PMID 29087512, 15290353
- Rrm2 (ribonucleotide reductase M2): chromatin immunoprecipitation assay, inferred by curator [GTRD, TRED]; PMID 27924024, 17202159
- Dnmt1 (DNA methyltransferase 1): chromatin immunoprecipitation assay, inferred by curator [GTRD, TRRUST]; PMID 27924024, 12799438, 29087512, 15867357
- Dlx1 (distal-less homeobox 1): chromatin immunoprecipitation assay, inferred by curator [GTRD, TRED, TRRUST]; PMID 17202159, 27924024, 29087512, 22699903
- Tpt1 (tumor protein, translationally-controlled 1): chromatin immunoprecipitation assay, inferred by curator [GTRD, TRRUST]; PMID 27924024, 29087512, 15048076
- Bmi1 (Bmi1 proto-oncogene, polycomb ring finger): chromatin immunoprecipitation assay, inferred by curator [GTRD, TRRUST]; PMID 16582100, 29087512, 27924024
- Trmt2a (TRM2 tRNA methyltransferase 2A): chromatin immunoprecipitation assay, inferred by curator [GTRD, TRED]; PMID 27924024, 17202159
- Pura (purine rich element binding protein A): chromatin immunoprecipitation assay, inferred by curator [GTRD, TRRUST]; PMID 29087512, 27924024, 16741925
